WIZ
Homo sapiens, Enrichr library BioPlex 2017

Set type: proteins that physically interact with the named protein or belong to its complex
Resource: http://bioplex.hms.harvard.edu/

Genes (12):
- CTBP1 (C-terminal binding protein 1)
- CTSG (cathepsin G)
- HDAC1 (histone deacetylase 1)
- IKZF5 (IKAROS family zinc finger 5)
- L3MBTL1 (L3MBTL histone methyl-lysine binding protein 1)
- MIER2 (MIER family member 2)
- SIRT6 (sirtuin 6)
- TRIM10 (tripartite motif containing 10)
- XAGE2 (X antigen family member 2)
- XAGE3 (X antigen family member 3)
- ZBTB46 (zinc finger and BTB domain containing 46)
- ZNF462 (zinc finger protein 462)
